muscle alpha-actinin binding (GO:0051371)
Homo sapiens, miEAA, GO Annotations indirect mature

microRNAs (314):
hsa-miR-6819-5p, hsa-miR-6511b-5p, hsa-miR-26b-5p, hsa-miR-3149, hsa-miR-6131, hsa-miR-513a-3p, hsa-miR-5187-3p, hsa-miR-664b-3p, hsa-miR-1281, hsa-miR-519d-3p, hsa-miR-6858-5p, hsa-miR-7106-5p, hsa-miR-6769b-3p, hsa-miR-4723-3p, hsa-miR-6737-5p, hsa-miR-9500, hsa-miR-6511a-5p, hsa-miR-4427, hsa-miR-4284, hsa-miR-3170, hsa-let-7f-5p, hsa-miR-155-5p, hsa-miR-3152-5p, hsa-miR-4641, hsa-miR-1224-3p,
hsa-miR-4684-5p, hsa-miR-3163, hsa-miR-218-5p, hsa-miR-4694-5p, hsa-miR-3662, hsa-miR-620, hsa-miR-6808-5p, hsa-miR-4279, hsa-miR-193b-5p, hsa-miR-4538, hsa-miR-6780a-3p, hsa-miR-122-3p, hsa-miR-17-5p, hsa-miR-4701-5p, hsa-miR-193b-3p, hsa-miR-4639-3p, hsa-miR-4763-3p, hsa-miR-4453, hsa-miR-520c-3p, hsa-miR-6827-3p, hsa-miR-196a-5p, hsa-miR-6132, hsa-miR-2116-3p, hsa-let-7e-5p, hsa-miR-205-3p,
hsa-miR-33b-5p, hsa-let-7i-5p, hsa-miR-378a-5p, hsa-miR-4775, hsa-miR-6516-5p, hsa-miR-149-5p, hsa-miR-4504, hsa-miR-6747-3p, hsa-miR-6893-5p, hsa-miR-4683, hsa-miR-6749-3p, hsa-miR-2682-5p, hsa-miR-484, hsa-miR-1915-3p, hsa-miR-1234-3p, hsa-miR-135b-3p, hsa-miR-6506-5p, hsa-miR-3928-3p, hsa-miR-1285-3p, hsa-miR-6771-3p, hsa-miR-6849-5p, hsa-miR-149-3p, hsa-miR-1298-5p, hsa-miR-1910-3p, hsa-miR-6499-3p,
hsa-miR-3606-3p, hsa-miR-3162-3p, hsa-let-7d-5p, hsa-miR-3156-5p, hsa-miR-221-5p, hsa-miR-670-3p, hsa-miR-3187-5p, hsa-miR-4638-5p, hsa-let-7a-5p, hsa-miR-1247-3p, hsa-miR-93-5p, hsa-miR-1207-5p, hsa-miR-1250-3p, hsa-miR-4257, hsa-miR-7107-5p, hsa-miR-33a-5p, hsa-miR-215-5p, hsa-miR-623, hsa-miR-3689c, hsa-miR-5587-5p, hsa-miR-150-5p, hsa-miR-6086, hsa-miR-6780b-5p, hsa-miR-619-5p, hsa-miR-6840-3p,
hsa-miR-15b-3p, hsa-miR-433-3p, hsa-miR-5186, hsa-miR-211-5p, hsa-miR-455-3p, hsa-miR-4747-5p, hsa-miR-548s, hsa-miR-6890-5p, hsa-miR-3187-3p, hsa-miR-153-5p, hsa-miR-6799-5p, hsa-miR-520a-3p, hsa-miR-133b, hsa-miR-6758-5p, hsa-miR-3681-5p, hsa-miR-30b-3p, hsa-miR-4519, hsa-miR-3663-5p, hsa-miR-3202, hsa-miR-4726-3p, hsa-miR-132-3p, hsa-miR-516a-3p, hsa-miR-6779-5p, hsa-miR-3689a-3p, hsa-miR-6849-3p,
hsa-miR-6836-5p, hsa-miR-222-3p, hsa-miR-6780a-5p, hsa-miR-3615, hsa-miR-4478, hsa-miR-3192-5p, hsa-miR-6727-3p, hsa-miR-4689, hsa-miR-548ah-5p, hsa-miR-425-5p, hsa-miR-4680-5p, hsa-miR-4500, hsa-miR-26a-5p, hsa-miR-6845-3p, hsa-miR-4460, hsa-miR-876-3p, hsa-miR-6734-3p, hsa-miR-512-3p, hsa-miR-449c-5p, hsa-miR-4793-3p, hsa-miR-6512-3p, hsa-miR-20a-5p, hsa-miR-6811-5p, hsa-miR-6741-3p, hsa-miR-302d-3p,
hsa-miR-8073, hsa-miR-520e-3p, hsa-miR-5009-3p, hsa-miR-6883-5p, hsa-miR-4710, hsa-miR-340-3p, hsa-miR-128-3p, hsa-miR-34b-5p, hsa-miR-526b-3p, hsa-let-7b-5p, hsa-miR-122b-5p, hsa-miR-504-5p, hsa-miR-483-3p, hsa-miR-1238-3p, hsa-miR-20b-5p, hsa-miR-1909-3p, hsa-miR-7152-5p, hsa-miR-4731-5p, hsa-miR-2114-3p, hsa-miR-508-3p, hsa-miR-371b-3p, hsa-miR-106a-5p, hsa-miR-302b-3p, hsa-miR-4680-3p, hsa-miR-3650,
hsa-miR-1-3p, hsa-miR-98-5p, hsa-miR-548az-5p, hsa-miR-4717-5p, hsa-miR-30a-5p, hsa-miR-508-5p, hsa-miR-6791-3p, hsa-miR-8057, hsa-miR-106b-5p, hsa-miR-612, hsa-miR-302e, hsa-miR-6855-5p, hsa-miR-939-3p, hsa-miR-516b-3p, hsa-miR-6860, hsa-miR-302f, hsa-miR-6807-5p, hsa-miR-3074-5p, hsa-miR-133a-3p, hsa-miR-610, hsa-miR-661, hsa-miR-588, hsa-miR-5589-5p, hsa-miR-4728-5p, hsa-miR-6790-3p,
hsa-miR-6778-3p, hsa-miR-3612, hsa-miR-6881-3p, hsa-miR-6788-3p, hsa-miR-4667-3p, hsa-miR-6813-3p, hsa-miR-4252, hsa-miR-607, hsa-miR-4770, hsa-miR-144-3p, hsa-miR-340-5p, hsa-miR-373-3p, hsa-miR-129-5p, hsa-miR-6836-3p, hsa-miR-8068, hsa-miR-6806-5p, hsa-miR-615-3p, hsa-miR-323a-5p, hsa-miR-6785-5p, hsa-miR-4756-3p, hsa-miR-4468, hsa-miR-490-5p, hsa-miR-6879-5p, hsa-miR-548t-5p, hsa-miR-24-3p,
hsa-miR-1827, hsa-miR-4772-3p, hsa-miR-4687-3p, hsa-miR-372-3p, hsa-miR-192-5p, hsa-miR-6088, hsa-miR-4458, hsa-miR-7158-3p, hsa-miR-143-3p, hsa-miR-3977, hsa-miR-377-5p, hsa-miR-204-5p, hsa-miR-2278, hsa-miR-1304-3p, hsa-miR-3179, hsa-miR-640, hsa-miR-5572, hsa-miR-4722-3p, hsa-miR-7162-5p, hsa-miR-6764-5p, hsa-miR-6783-5p, hsa-miR-302c-3p, hsa-miR-3929, hsa-miR-6823-3p, hsa-miR-4271,
hsa-miR-6800-3p, hsa-miR-520d-3p, hsa-miR-513c-3p, hsa-miR-6890-3p, hsa-miR-19b-3p, hsa-miR-2467-3p, hsa-let-7c-5p, hsa-miR-1307-3p, hsa-miR-6079, hsa-miR-92a-3p, hsa-miR-3667-3p, hsa-miR-302a-3p, hsa-miR-3150b-3p, hsa-miR-6829-3p, hsa-miR-6722-3p, hsa-miR-581, hsa-miR-4755-3p, hsa-miR-4446-5p, hsa-miR-548e-5p, hsa-miR-4758-3p, hsa-miR-5196-5p, hsa-miR-4727-3p, hsa-miR-21-5p, hsa-miR-5189-5p, hsa-miR-4725-3p,
hsa-miR-6812-5p, hsa-miR-4755-5p, hsa-miR-6832-3p, hsa-miR-1270, hsa-miR-4763-5p, hsa-miR-7703, hsa-miR-1273h-5p, hsa-miR-650, hsa-miR-4774-3p, hsa-miR-16-5p, hsa-miR-5006-3p, hsa-miR-4802-3p, hsa-miR-320a-3p, hsa-miR-3689b-3p, hsa-miR-520b-3p, hsa-miR-6720-5p, hsa-miR-6821-3p, hsa-miR-7850-5p, hsa-miR-124-3p, hsa-miR-3609, hsa-miR-4635, hsa-let-7g-5p, hsa-miR-144-5p, hsa-miR-940, hsa-miR-4267,
hsa-miR-6869-5p, hsa-miR-203b-3p, hsa-miR-5089-5p, hsa-miR-6856-5p, hsa-miR-1470, hsa-miR-4784, hsa-miR-4796-3p, hsa-miR-3183, hsa-miR-4435, hsa-miR-1261, hsa-miR-6872-3p, hsa-miR-656-5p, hsa-miR-7111-3p, hsa-miR-335-5p
